Organism: Aspergillus nidulans FGSC A4
Source: Gene Ontology annotations
Aspect: molecular function
Evidence codes: IBA biological aspect of ancestor

Genes annotated directly (1):
- ANIA_06254 (protein dicA): enables, IBA

GO term: thiosulfate transmembrane transporter activity
Enables the transfer of thiosulfate ions, HS2O3(1-), from one side of a membrane to the other.
Identifier: GO:0015117
Synonyms: thiosulphate transporter activity
Parent terms: is a sulfur compound transmembrane transporter activity
